# CNTRL

Organism: Homo sapiens
Source: miEAA, NPInter mature

microRNAs (3):
hsa-miR-370-3p, hsa-miR-382-5p, hsa-miR-6893-3p
